Organism: Rattus norvegicus
Source: miEAA, miRWalk GO mature

microRNAs (7):
rno-let-7e-5p rno-miR-1-3p rno-miR-21-5p rno-let-7e rno-miR-494-3p rno-let-7d-5p rno-let-7a-5p

microRNA set: GO0043123 positive regulation of i kappab kinase nf kappab cascade
